Organism: Arabidopsis thaliana
Source: Gene Ontology annotations
Aspect: molecular function
Evidence codes: EXP inferred from experiment; IBA biological aspect of ancestor; IDA direct assay; IEA electronic annotation; IMP mutant phenotype

Genes annotated directly (5):
- XXT3 (Galactosyl transferase GMA12/MNN10 family protein): enables, IEA; IBA
- XXT4 (Galactosyl transferase GMA12/MNN10 family protein): enables, EXP PMID:22670626; IEA; IBA
- XT1 (xylosyltransferase 1): enables, IDA PMID:16982611; IEA; IBA
- XT2 (UDP-xylosyltransferase 2): enables, IDA PMID:16982611; IEA; IBA
- XXT5: enables, IMP PMID:18557833; IEA; IBA

GO term: xyloglucan 6-xylosyltransferase activity
Catalysis of the transfer of an alpha-D-xylosyl residue from UDP-D-xylose to a glucose residue in xyloglucan, forming an alpha-1,6-D-xylosyl-D-glucose linkage.
Identifier: GO:0033843
Parent terms: is a xylosyltransferase activity
